Disease: Bardet-Biedl syndrome 2
Species: Homo sapiens
Database: GenCC gene-disease validity submissions
Identifier: MONDO:0014432

Genes (1):
- BBS2 (Bardet-Biedl syndrome 2): definitive (autosomal recessive, Ambry Genetics); strong (autosomal recessive, Genomics England PanelApp); strong (autosomal recessive, Labcorp Genetics (formerly Invitae)) PMID:282706 PMID:8298649; definitive (autosomal recessive, Myriad Women's Health); 2 more
